# Insulin-resistance type B

Organism: Homo sapiens
Source: Enrichr library Rare Diseases GeneRIF ARCHS4 Predictions
Set type: genes associated with a disease
Resource: https://www.ncbi.nlm.nih.gov/gene/about-generif

Genes (200):
A1CF, A2M, ABCD1, ACACB, ACADVL, ACO1, ACOX1, ACSL1, ACSM5, ACSS2, ADH1B, ADIPOR2, AGPAT2, AGPAT3, ALDH2, ALDH4A1, ANO6, ANPEP, ANXA11, APOC4-APOC2, APOL6, AQP7, ARAP1, ARHGAP31, ARHGEF10L,
ARHGEF11, ASGR2, ATRN, BCL3, BCL6, BOK, C1orf115, C1RL, C1S, C2, C3, C4A, CAST, CDC42BPB, CEBPA, CEBPB, CERS2, CFB, CHMP4B, CHST15, CTDSP1, CTSZ, CYP27A1, CYP4F12, CYP4F2,
DLST, DNM2, EHBP1L1, ENTPD5, EPAS1, EPHX1, ERGIC1, ESRRA, F2, FBRS, FCGRT, FOSL2, FOXO4, FURIN, FZD4, G0S2, GAA, GAK, GJB1, GNS, GPD1, GRINA, GRN, GSN, H6PD,
HELZ2, HGD, HNF4A, IFNGR2, IGF2R, IL13RA1, ILRUN, INF2, ISY1-RAB43, KHNYN, KIAA2013, KIF13A, KIF1C, LAMB2, LAMP1, LASP1, LDHD, LRP1, LRP10, LRP5, MAN2B1, MAOA, MAOB, MAP3K11, MAPKAPK2,
MGAT1, MGAT4B, MGLL, MINK1, MLXIPL, MOGS, MST1, MVP, MYH9, MYO1C, MYO9B, NADK, NAGLU, NDST1, NFE2L1, NR1H4, NR1I2, NUCB1, OGDH, OGFR, OPTN, ORMDL3, PACSIN2, PAH, PC,
PCK1, PCK2, PDXK, PFKFB3, PICALM, PLEKHM2, PLXNB2, PLXND1, PNPLA2, PNPLA6, POR, PPP1R12C, PPP6R2, PRKACA, PRKCD, PXDC1, RAPGEF1, RETSAT, RHOQ, RNF19B, RRBP1, RXRA, SBNO2, SDF4, SEC16B,
SECTM1, SELENOP, SEMA3G, SERPINA1, SERPING1, SIRPA, SLC12A4, SLC38A10, SLC66A2, SLC6A6, SNX33, SNX9, SPSB1, STAT3, STAT6, STBD1, STK40, STOM, SUSD6, SYNPO, TAOK2, TBC1D2B, TEP1, TFE3, TGFBR2,
TGOLN2, TJP2, TLN1, TMBIM1, TMEM127, TMEM176A, TMEM37, TMEM63B, TMT1A, TNFRSF1A, TNIP1, TNS1, TNS2, TNS3, TOM1, TPCN1, TRIM25, UPF1, VASP, VNN1, WDR81, WDTC1, ZDHHC5, ZNF710, ZSWIM8
